Organism: Homo sapiens
Source: Harmonizome dataset DisGeNET Gene-Disease Associations
Set type: disease
Association: gene-disease associations curated from genetic association studies
Measurement: genetic association by data aggregation from genome-wide association and other genetic association studies

Genes (13):
- CCDC39 (coiled-coil domain 39 molecular ruler complex subunit)
- DNAAF11 (dynein axonemal assembly factor 11)
- DNAAF2 (dynein axonemal assembly factor 2)
- DNAAF3 (dynein axonemal assembly factor 3)
- DNAAF4 (dynein axonemal assembly factor 4)
- DNAH11 (dynein axonemal heavy chain 11)
- DNAH5 (dynein axonemal heavy chain 5)
- DNAI1 (dynein axonemal intermediate chain 1)
- DRC1 (dynein regulatory complex subunit 1)
- DRC4 (dynein regulatory complex subunit 4)
- ODAD2 (outer dynein arm docking complex subunit 2)
- ODAD3 (outer dynein arm docking complex subunit 3)
- ZMYND10 (zinc finger MYND-type containing 10)

Gene list: Congenital Atresia Of Nasopharynx
Link: https://www.disgenet.org/browser/0/1/0/C0265747
